Organism: Homo sapiens
Source: Harmonizome dataset TargetScan Predicted Conserved microRNA Targets
Set type: microRNA
Association: target gene-microRNA associations predicted using conserved miRNA seed sequences
Measurement: association by computational motif search

Genes (98):
SLC46A3, ZNF771, TMF1, ITGA1, PBXIP1, GMCL1, CCDC50, COPS3, AHNAK, CCDC30, HINFP, KRIT1, SH3TC2, UVRAG, TTC39C, UROD, CLASP2, ZMAT3, CCDC121, DMXL1, MLLT6, PPP2R2A, SGCD, FOXM1, WNK3,
HES5, ADO, C11orf58, GATA2, TMEM182, BAZ2B, HOXC10, GOLT1B, ASB12, SLCO3A1, SLC44A5, IL23A, YAF2, SLC16A2, ATN1, PRRC2C, IDE, NKAIN2, HAPSTR1, KIAA0408, FXR2, RUNX1T1, TSHZ2, ABAT, ESRP1,
JAZF1, DCUN1D1, CALU, RETREG2, MAPK14, MED13, DDX3X, PTPN1, KLHDC8B, PRDM11, RRAGD, TRPS1, CD93, FBXO45, XK, CBFA2T3, BRWD3, PPP2R3A, CUX1, PAX6, EPHA8, TRIM44, FOXP1, TAOK2, CELF2,
MAP3K3, CPM, CCM2L, RETREG3, TRIQK, CCDC120, PURB, SOBP, UBN2, NRK, MTCL3, UTP25, TECPR2, ITPRIPL2, POU2F1, TMOD2, SLC6A17, KDM7A, SLC25A53, LUZP1, SBNO1, CNOT6L, CCND2

Gene list: hsa-miR-1185
Link: http://www.targetscan.org/cgi-bin/targetscan/vert_70/targetscan.cgi?mirg=hsa-miR-1185
